# nucleosome disassembly

Organism: Macaca mulatta
Source: Gene Ontology annotations
Aspect: biological process
Evidence codes: IBA biological aspect of ancestor; IEA electronic annotation

The controlled breakdown of nucleosomes, the beadlike structural units of eukaryotic chromatin composed of histones and DNA.

Genes annotated directly (2):
- ATAD2 (ATPase family AAA domain containing 2): involved in, IBA
- ATAD2B (ATPase family AAA domain containing 2B): involved in, IBA

Genes annotated directly: involved in, IEA (6):
- GRWD1 (glutamate rich WD repeat containing 1)
- TNP1 (transition protein 1)
- SUPT16H (SPT16 homolog, facilitates chromatin remodeling subunit)
- SSRP1 (structure specific recognition protein 1)
- H2BC1 (H2B clustered histone 1)
- MPO (myeloperoxidase)

Identifier: GO:0006337
Parent terms: is a protein-DNA complex disassembly; is a nucleosome organization
